ML139 Analog
Homo sapiens, Probes & Drugs

Targets (6):
- CYP2C19 (cytochrome P450 family 2 subfamily C member 19): biochemical pActivity 5.1
- OPRK1 (opioid receptor kappa 1): biochemical pActivity 4.99
- TSHR (thyroid stimulating hormone receptor): biochemical pActivity 6.7
- CYP2C9 (cytochrome P450 family 2 subfamily C member 9): biochemical pActivity 4.9
- TGR: biochemical pActivity 4.75
- CYP3A4 (cytochrome P450 family 3 subfamily A member 4): biochemical pActivity 5.05
